Organism: Xenopus laevis
Source: Alliance of Genome Resources disease annotations
Evidence codes: IEA electronic annotation

Associated genes (2):
- nags.S: implicated via orthology, IEA based on NAGS (Hsa)
- nags.L: implicated via orthology, IEA based on NAGS (Hsa)

Disease: N-acetylglutamate synthase deficiency
A urea cycle disorder characterized by accumulation of ammonia in the blood that has material basis in homozygous or compound heterozygous mutation in the NAGS gene on chromosome 17q21.31.
Identifier: DOID:0112258
Synonyms: hyperammonemia due to N-acetylglutamate synthase deficiency; hyperammonemia due to N-acetylglutamate synthetase deficiency; N-Acetyl Glutamate Synthetase Deficiency; N-acetylglutamate synthetase deficiency; NAGSD; NAGS deficiency
Parent terms: is a autosomal recessive disease; is a urea cycle disorder
